Organism: Saccharomyces cerevisiae S288C
Source: Saccharomyces Genome Database phenotype annotations

Genes whose perturbation gives this phenotype (2):
- ECO1 (Eco1p): conditional, classical genetics, permissive temperature (23°C) | hydrogen peroxide (1mM), levels of superoxide anion do not increase beyond the already elevated levels in untreated mutant ce PMID:34897432
- MCD1 (kleisin alpha): conditional, classical genetics, permissive temperature (23°C) | hydrogen peroxide (1mM), levels of superoxide anion do not increase beyond the already elevated levels in untreated mutant ce PMID:34897432

Phenotype: chemical compound accumulation: abnormal (superoxide)
Parent terms: is a chemical compound accumulation: abnormal
